Noonan syndrome-like disorder with loose anagen hair 1
Drosophila melanogaster, Alliance of Genome Resources disease annotations

A Noonan-like syndrome with loose anagen hair that has material basis in heterozygous mutation in the SHOC2 gene on chromosome 10q25.

Identifier: DOID:0080692
Synonyms: Mazzanti syndrome; NSLH; NSLH1; SHOC2-RELATED CONDITION; Tosti syndrome
Parent terms: is a Noonan syndrome-like disorder with loose anagen hair
Evidence codes: IEA electronic annotation

Associated genes (1):
- Sur-8 (Sur-8): implicated via orthology, IEA based on SHOC2 (Hsa)
